Organism: Gallus gallus
Source: Gene Ontology annotations
Aspect: biological process
Evidence codes: IEA electronic annotation

Genes annotated directly (2):
- SLC28A3 (solute carrier family 28 member 3): involved in, IEA
- SLC29A1 (solute carrier family 29 member 1): involved in, IEA

Further genes annotated to more specific terms (8):
- LOC418298 (solute carrier family 25 member 33-like)
- SLC19A2 (solute carrier family 19 member 2)
- SLC19A3 (solute carrier family 19 member 3)
- SLC25A19 (solute carrier family 25 member 19)
- SLC25A33 (solute carrier family 25 member 33)
- SLC25A36 (solute carrier family 25 member 36)
- SLC29A3 (solute carrier family 29 member 3)
- THT2L (thiamine transporter 2-like)

GO term: pyrimidine-containing compound transmembrane transport
The process in which a pyrimidine-containing compound is transported across a membrane. A pyrimidine-containing compound is any compound that contains pyrimidine or a formal derivative thereof.
Identifier: GO:0072531
Synonyms: pyrimidine-containing compound membrane transport
Parent terms: is a transmembrane transport; is a nitrogen compound transport
Child terms with annotated genes: uridine transmembrane transport (3); thiamine transmembrane transport (4); pyrimidine nucleobase transmembrane transport (2); pyrimidine nucleotide import into mitochondrion (3)
